Disease: X-linked ichthyosis
Species: Homo sapiens
Database: Alliance of Genome Resources disease annotations
Description: An ichthyosis that is characterized by a build-up of scales on the skin, typically on the back of the neck and trunk resulting from skin cells that do not properly separate from the outermost surface of the skin, and has material basis in X-linked recessive mutation or deletion of the STS gene on chromosome Xp22.
Identifier: DOID:1700
Synonyms: sex-linked ichthyosis; SSDD; Steroid Sulfatase Deficiency; STS deficiency; STS-RELATED CONDITION; STS-RELATED DISORDERS
Parent terms: is a X-linked recessive disease; is a ichthyosis; is a steroid inherited metabolic disorder; is a Genetic Skin Diseases
Evidence codes: IAGP association of genotype and phenotype; IEA electronic annotation

Associated genes (2):
- STS (steroid sulfatase): implicated, IAGP
- FOXP3 (forkhead box P3): implicated via orthology, IEA based on Foxp3 (Mmu)
